palmitoyl-CoA 9-desaturase activity
Danio rerio, Gene Ontology annotations

Catalysis of the reaction: hexadecanoyl-CoA + 2 Fe(II)-[cytochrome b5] + O2 + 2 H(+) = (9Z)-hexadecenoyl-CoA + 2 Fe(III)-[cytochrome b5] + 2 H2O.

Identifier: GO:0032896
Synonyms: palmitoyl-CoA delta9-desaturase activity
Parent terms: is a acyl-CoA desaturase activity
Aspect: molecular function
Evidence codes: IBA biological aspect of ancestor

Genes annotated directly (2):
- scd (stearoyl-CoA desaturase (delta-9-desaturase)): enables, IBA
- scdb (stearoyl-CoA desaturase b): enables, IBA
